GO term: mitochondrial envelope
Species: Candida parapsilosis CDC317
Database: Gene Ontology annotations
Description: The double lipid bilayer enclosing the mitochondrion and separating its contents from the cell cytoplasm; includes the intermembrane space.
Identifier: GO:0005740
Parent terms: is a organelle envelope; part of mitochondrion
Child terms with annotated genes: mitochondrial intermembrane space (3); mitochondrial membrane (18)
Aspect: cellular component
Evidence codes: IEA electronic annotation

Genes annotated directly (2):
- SDH4 (Sdh4p): located in, IEA
- CPAR2_108460 (succinate dehydrogenase membrane anchor subunit): located in, IEA

Further genes annotated to more specific terms (21):
cox2, CPAR2_200030, CPAR2_701740, CPAR2_405130, RIP1, CPAR2_407590, PEL1, HSP60, CPAR2_109260, CPAR2_804530, CPAR2_200190, CPAR2_200420, CPAR2_205600, CPAR2_101570, MSS51, CPAR2_211490, TOM40, HOG1, CPAR2_403720, CPAR2_104740, CPAR2_801940
